Organism: Homo sapiens
Source: ChEA3 tissue library, innate immunity
Content: genes co-expressed with the factor in samples of this tissue

Co-expressed genes (300):
RP11-44K6.5, COX7BP2, MRPS21P2, OR2G3, OR4A46P, RP11-344N17.13, RP11-552J9.14, RP11-508N12.3, RP11-346C16.6, LY6G6F, LARP7P4, MRGPRE, CSN1S2AP, RP11-208G20.3, FGFR3P5, RP11-57A24.2, MKRN6P, RP5-1003J2.4, RP11-347C12.12, BOLA2P3, RP11-621H8.1, MTND1P35, RP11-57G10.1, RPL7P29, AC093166.1,
CNN2P2, RP11-578F21.3, OCM, ANKRD55, CTC-412M14.5, RP11-15E1.6, MYO1H, ADAM1A, KRT18P5, CCR9, XIRP2, RP11-59O2.1, RP11-30L15.4, RPL7P31, SEPTIN7P6, RP11-927P21.12, RPL6P7, PDLIM1P1, RS1, PRELID1P3, RPL7P52, ZNF541, RP11-494K3.2, DUX4L34, RPS17P13,
AKR1B1P7, DCLRE1CP1, FP325317.1, RP11-457K10.2, PMPCAP1, PCDHB19P, CCDC190, RP11-449H3.1, PIK3R6, RP11-527L4.9, RP1-179N16.3, AAAS, NIFKP3, RP11-381O7.3, SAP18P3, RP11-164H5.1, AC105402.3, FTLP14, RPL23AP11, RP11-313M3.1, RDH8, HLA-DQB2, RP11-501C14.7, ATP5PBP1, RPS23P6,
RP11-972K6.1, GUSBP4, RP11-467L19.8, YIPF7, RP11-5N19.3, LGALS9C, RP11-170M17.2, ADAMTS13, RPL35AP32, GPR174, RPL23AP32, RP11-403F21.4, KATNBL1P6, RP11-126F18.2, FAM221B, RP11-21G15.1, AC073464.7, RPL12P16, FCF1P2, S100B, ZNF705A, RCC2P7, GBA1LP, BTF3P5, SMPDL3B,
TPO, TASP1, DSCR8, GSTA9P, ZNF564, NIP7P3, C19orf33, RP11-208G20.2, ALPP, AC138649.1, RP11-259P15.4, ZNF433, FAM110A, RRH, RP11-236F9.2, SULT6B1, SMIM18, ST6GALNAC1, PMS2P6, RDM1, LDHAP2, RP11-407P15.1, CYP4F29P, ZP2, TNRC18P3,
RP11-392E22.5, INPP4B, AC024937.2, RPS2P28, HORMAD1, SPACA9, SPATA24, GPR82, GNGT2, LGALS9B, ASCL4, AC254944.1, CCR6, RP4-814D15.2, ZNF234, TIGD2, PIGS, OAZ2, STAB2, CCDC77, HNRNPA1P71, KARS1P1, ZNF346, HNRNPA1P10, PDZD9,
ZFYVE27, ANKRD20A1, ANKRD20A2P, FAM53A, CTD-2245F17.3, RP11-288G3.4, RP11-228M15.1, NDRG2, ACTG1P10, FUNDC2P4, RP11-637O19.3, ZSCAN32, RPL21P1, OSGEP, RP11-574E24.3, LTB, TPM3P8, KRT18P57, MTCO2P11, KRT18P59, TMEM177, RPL23AP25, TIPE2, TYRO3P, PSG6,
ZNF586, CLDN19, CLPB, RP11-339A7.1, RP1-27O5.3, ABC7-42391500H16.4, TSEN2, MPP3, SPMIP8, H2AZP1, REXO1L6P, AC243687.1, LSMEM2, SMG1P5, EEF2KMT, FBXO8, RP11-77K12.5, RP11-256K7.1, AC010733.5, ERICH6, SLC38A4, ZSCAN2, KB-226F1.4, LA16C-306E5.2, CARM1LP,
WI2-89927D4.1, AC013404.1, CYP4F32P, CTD-2377D24.2, ZDHHC1, AC109631.1, RPS2P48, ACTG1P24, CAMKMT, RPS12P23, TMEM232, XXYAC-YRM2136_A.2, DAXX, ZNF175, HLA-DOB, SOD1P3, TMEM198, VN1R2, CLRN1, RP11-618N24.1, RP11-460I13.6, MON1A, CX3CR1, C11orf65, MCCC1,
NUP210L, CTC-493P15.2, NBR2, ELAC1, ALOX12P1, POU5F1P3, AL109927.1, ONECUT1, AC004967.7, NME8, NAT1, PIGG, TESMIN, POLE3, GSKIP, DDX53, PRIMPOL, RP11-509M23.1, RP6-159A1.2, ZNF574, LGALS4, ZC3HC1, CTD-2021A8.3, RP11-465N4.2, PRSS8,
RP11-555K12.1, RP11-486M3.3, F8A2, CENPBD1P, JAGN1, ATG5, WDR45BP1, RPS26P2, NAP1L4P1, RP11-79L9.2, DOLK, TSTD3P, ANKRD18EP, DENND10, RBBP4P1, SPINK2, RP13-401N8.3, NECAB3, RPL7P36, ATP5MC2P3, GPX6, FTCDNL1, RP11-552F3.12, CYSLTR2, TEX30,
SLC5A6, FAM185BP, CYP4F25P, ERVFRD-1, OR4A49P, CCDC126, MRM3, ANKRD20A7P, PTPRQ, DDX20, YTHDF2, AC093642.5, RP11-52B19.10, FOXRED2, TTI2, WDR18, ZNF707, RP11-259P15.3, RPUSD2, MIP, INPP5B, RP11-229A12.2, TMEM131L, LYPLA1P3, AC010412.1

Transcription factor: ZNF613 (zinc finger protein 613)
